# positive regulation of amyloid-beta formation (GO:1902004)

Organism: Mus musculus
Source: miEAA, GO Annotations indirect mature

microRNAs (73):
mmu-miR-136-5p mmu-miR-466o-3p mmu-miR-694 mmu-miR-1971 mmu-miR-301b-3p mmu-miR-466m-3p mmu-let-7b-5p mmu-miR-669c-3p mmu-miR-125b-5p mmu-miR-466f-3p mmu-miR-466l-5p mmu-miR-452-3p mmu-miR-214-3p mmu-miR-669k-3p mmu-miR-466k mmu-miR-466i-5p mmu-miR-301a-3p mmu-miR-669h-3p mmu-miR-291b-3p mmu-miR-142a-5p mmu-miR-761 mmu-miR-128-3p mmu-miR-27a-3p mmu-miR-466d-5p mmu-miR-19b-3p
mmu-miR-296-3p mmu-miR-3473c mmu-miR-467f mmu-miR-298-5p mmu-miR-706 mmu-miR-466q mmu-miR-30e-5p mmu-miR-149-5p mmu-miR-362-3p mmu-miR-672-5p mmu-miR-152-3p mmu-miR-324-3p mmu-miR-466i-3p mmu-miR-7a-5p mmu-miR-362-5p mmu-miR-148a-3p mmu-miR-672-3p mmu-miR-673-5p mmu-miR-130b-3p mmu-miR-33-5p mmu-miR-758-3p mmu-miR-511-3p mmu-miR-669f-3p mmu-miR-26a-5p mmu-miR-146a-5p
mmu-miR-1981-5p mmu-miR-541-5p mmu-miR-181a-5p mmu-miR-503-5p mmu-miR-340-5p mmu-miR-19a-3p mmu-miR-582-5p mmu-miR-872-5p mmu-miR-148b-3p mmu-miR-329-3p mmu-miR-15a-5p mmu-miR-130a-3p mmu-miR-3065-5p mmu-miR-27b-3p mmu-miR-181b-5p mmu-miR-24-3p mmu-miR-351-5p mmu-miR-124-3p mmu-miR-9-5p mmu-miR-425-5p mmu-miR-125a-5p mmu-miR-186-5p mmu-miR-344f-5p
